# hyperosmotic stress resistance: decreased (potassium chloride)

Organism: Candida albicans SC5314
Source: Candida Genome Database phenotype annotations

Genes whose perturbation gives this phenotype (2):
- ECM33 (Ecm33p): null, homozygous diploid, classical genetics PMID:26870022
- HOG1 (mitogen-activated protein kinase): null, homozygous diploid, classical genetics PMID:15229284

Parent terms: is a hyperosmotic stress resistance: decreased
